Compounds and their targets, Probes & Drugs
Organism: Homo sapiens

PD228019: LMNA (biochemical pActivity 4.85); MAPT (biochemical pActivity 4.75)
WAY-388686: LMNA (biochemical pActivity 4.85); RAB9A (biochemical pActivity 5.5); ALDH1A1 (biochemical pActivity 5.0)
PD227284: LMNA (biochemical pActivity 4.85); RECQL (biochemical pActivity 6.05)
ETANIDAZOLE: LMNA (biochemical pActivity 4.85); THRB (biochemical pActivity 5.9)
AN5584: LMNA (biochemical pActivity 4.85); TIM10 (biochemical pActivity 4.59); ALDH1A1 (biochemical pActivity 4.4)
PD233907: LMNA (biochemical pActivity 4.85); TP53 (biochemical pActivity 6.8)
WAY-636016: LMNA (biochemical pActivity 4.9)
WAY-349806: LMNA (biochemical pActivity 4.9)
WAY-351711: LMNA (biochemical pActivity 4.9)
WAY-350107: LMNA (biochemical pActivity 4.9)
GI-568247: LMNA (biochemical pActivity 4.9)
PD229442: LMNA (biochemical pActivity 4.9)
PD230059: LMNA (biochemical pActivity 4.9)
PD230253: LMNA (biochemical pActivity 4.9)
PD232665: LMNA (biochemical pActivity 4.9)
p-Tolyl Acetate: LMNA (biochemical pActivity 4.9)
PD220960: LMNA (biochemical pActivity 4.9); ALDH1A1 (biochemical pActivity 4.6)
WAY-311250: LMNA (biochemical pActivity 4.9); AMPC (biochemical pActivity 6.45); TGR (biochemical pActivity 4.25)
PD132619: LMNA (biochemical pActivity 4.9); CYP1A2 (biochemical pActivity 4.9); CYP2D6 (biochemical pActivity 7.2)
DEHYDROABIETAMIDE: LMNA (biochemical pActivity 4.9); CYP3A4 (biochemical pActivity 4.7)
BENFOTIAMINE: LMNA (biochemical pActivity 4.9); CYP3A4 (biochemical pActivity 4.7); PDE4D (biochemical pActivity 5.31)
PD228683: LMNA (biochemical pActivity 4.9); MAPT (biochemical pActivity 4.4); TGR (biochemical pActivity 4.45)
WAY-334234: LMNA (biochemical pActivity 4.9); MAPT (biochemical pActivity 5.15)
PD227253: LMNA (biochemical pActivity 4.9); PLA2G10 (biochemical pActivity 4.7); MAPT (biochemical pActivity 4.75)
PD229596: LMNA (biochemical pActivity 4.9); POLB (biochemical pActivity 4.0)
PD229215: LMNA (biochemical pActivity 4.9); RORC (biochemical pActivity 5.88); USP2 (biochemical pActivity 4.65)
PD227593: LMNA (biochemical pActivity 4.9); THRB (biochemical pActivity 4.7)
WAY-347111: LMNA (biochemical pActivity 4.9); THRB (biochemical pActivity 8.05)
NIMETAZEPAM: LMNA (biochemical pActivity 4.95)
CHLORAL HYDRATE: LMNA (biochemical pActivity 4.95)
Aluminum subacetate: LMNA (biochemical pActivity 4.95)
DESOXYCORTICOSTERONE PIVALATE: LMNA (biochemical pActivity 4.95)
WAY-380402: LMNA (biochemical pActivity 4.95)
PD230606: LMNA (biochemical pActivity 4.95)
PD233789: LMNA (biochemical pActivity 4.95)
PD002260: LMNA (biochemical pActivity 4.95); ALDH1A1 (biochemical pActivity 4.9); CYP3A4 (biochemical pActivity 4.6)
WAY-352632: LMNA (biochemical pActivity 4.95); AMPC (biochemical pActivity 4.25)
WAY-625911: LMNA (biochemical pActivity 4.95); FBA (biochemical pActivity 4.7)
PD232456: LMNA (biochemical pActivity 4.95); FTL (biochemical pActivity 5.5); MAPT (biochemical pActivity 4.85)
PD229277: LMNA (biochemical pActivity 4.95); GAA (biochemical pActivity 4.5)
